microRNA set: response to food
Species: Homo sapiens
Database: miEAA, miRPathDB GO Biological process mature

microRNAs (6):
- hsa-miR-196b-5p
- hsa-miR-33a-5p
- hsa-miR-27a-5p
- hsa-miR-7154-5p
- hsa-miR-206
- hsa-miR-100-5p
